microRNA set: Cnih4
Species: Mus musculus
Database: miEAA, miRTarBase mature

microRNAs (8):
- mmu-let-7b-5p
- mmu-miR-1195
- mmu-miR-129-5p
- mmu-miR-3089-5p
- mmu-miR-3471
- mmu-miR-362-5p
- mmu-miR-375-3p
- mmu-miR-546
